# histone H4K8 acetyltransferase activity

Organism: Homo sapiens
Source: Harmonizome dataset GO Molecular Function Annotations 2025
Set type: molecular function
Association: gene-molecular function associations from curated gene annotations
Measurement: association by literature curation

Genes (10):
- BRD1 (bromodomain containing 1)
- BRPF3 (bromodomain and PHD finger containing 3)
- ING3 (inhibitor of growth family member 3)
- ING4 (inhibitor of growth family member 4)
- JADE1 (jade family PHD finger 1)
- JADE2 (jade family PHD finger 2)
- KAT6A (lysine acetyltransferase 6A)
- KAT7 (lysine acetyltransferase 7)
- KAT8 (lysine acetyltransferase 8)
- MEAF6 (MYST/Esa1 associated factor 6)

Link: http://amigo.geneontology.org/amigo/term/GO:0043996
